# deafness dystonia syndrome

Organism: Homo sapiens
Source: Harmonizome dataset DISEASES Text-mining Gene-Disease Association Evidence Scores
Set type: disease
Association: gene-disease associations from automated text-mining of biomedical literature
Measurement: association by text-mining

A mitochondrial metabolism disease that is characterized by hearing loss that begins early in life, problems with movement, impaired vision, and behavior problems. (Human Disease Ontology, DOID_0050757)

Genes (12):
TIMM8A, TIMM13, ANO3, GNAL, CIZ1, DCAF17, THAP1, ATP1A3, GCH1, ALS2, TIMM23, BTK
